Organism: Homo sapiens
Source: Harmonizome dataset DisGeNET Gene-Phenotype Associations
Set type: phenotype
Association: gene-phenotype associations curated from genetic association studies
Measurement: genetic association by data aggregation from genome-wide association and other genetic association studies

Genes (68):
ACE, ADD1, ADO, AFG2B, AGER, AGT, AHR, AK5, ALB, AQP7, ARL15, BAHCC1, CASP1, CASR, CCL2, CCL5, CCT2, CD38, CHD7, COL4A4, CP, CPS1, CSF1, CTSB, CTSL,
CUBN, CWC27, CYP11B1, DCN, EDN1, FBXL20, FUT1, GALT, GNAQ, GPC5, ICA1L, IL6, INS, LEPR, LRMDA, LRP2, MAPKBP1, MYL3, NCK1, NCK2, NMU, NPHS1, NPHS2, NRXN1, PDPN,
PEX1, PTGS2, PYCARD, RAB38, REN, SBF2, SELP, SH2B3, SHROOM3, SNX17, SOD2, SPP1, TNF, TRPC3, TRPC6, TSLP, USP3, VEGFA

Gene set: Albuminuria
The presence of albumin in the urine, an indicator of KIDNEY DISEASES. (Experimental Factor Ontology, EFO_0004285)
Link: https://www.disgenet.org/browser/0/1/0/C0001925
